Organism: Canis lupus familiaris
Source: Gene Ontology annotations
Aspect: molecular function
Evidence codes: IBA biological aspect of ancestor; IEA electronic annotation

Genes annotated directly (1):
- GRHPR: enables, IBA; IEA

GO term: glyoxylate reductase (NADPH) activity
Catalysis of the reaction: glycolate + NADP+ = glyoxylate + NADPH + H+.
Identifier: GO:0030267
Parent terms: is a glyoxylate reductase activity
